Transcription factor: ZBED9 (SCAN domain containing 3)
Species: Homo sapiens
Database: ChEA3 tissue library, brain
Content: genes co-expressed with the factor in samples of this tissue

Co-expressed genes (300):
TMC5, HES7, TMEM107, ADCY9, C19orf48P, SNHG32, CSKMT, IL32, RABGGTB, GABARAPL3, ZNF75A, TAF1D, FCGR2A, ABCB5, C19orf67, CTC1, AQP10, CCNL1, RP11-1E11.2, GS1-388B5.3, CYP2D7, DBP, BLTP3A, RP11-701H24.9, ADGRE3,
H2BC7, WDR74, ZNF877P, RP11-182E14.1, VENTXP3, FAM231B, NDUFS7, PAQR5, BNIP5, RP11-304C16.2, FP325331.1, RP11-1006G14.5, CSPG4P4Y, AC006328.1, AC012005.2, RFPL4AP3, MEMO1P4, GNG5P3, RP11-262H14.5, SAMD13, RP11-478C6.1, RP11-20I23.3, RP4-560B9.4, MAGED4, RP11-147B8.1,
CSPG4P3Y, CHCHD2P7, RP11-540D14.8, WDR31, TMEM238, AC011295.1, TRIM43, RP11-17E4.1, LONRF2P1, H4C8, BHLHE23, SIAE, SAXO1, RP4-559A3.7, OSBPL10, WASF2, RP11-1K3.1, PMS2P2, SACK1A, TNFSF13B, FAM201B, MBD3L2, BTN3A2, HTR3A, PPP1R3A,
H4C1, S1PR3, RP5-837O21.2, ARGFXP1, VN1R8P, H2BC6, DUSP15, H3C11, GFY, UBAP2, STBD1, EIF4A2, C12orf57, OAZ3, H4C2, DAW1, NOP56, C16orf90, RP5-964H19.2, H3C10, RP1-34B20.21, PCDHA2, CTD-3162L10.5, SCUBE2, ANO7L1,
ALPG, HM190170.1, PCDHB8, H2BC26, SETP5, NPM1P14, H3C6, PMS2P7, KLLN, ZNF302, RP11-114H24.4, H3C7, H2BC8, BANK1, NRL, TPTE2P2, HS3ST6, CDC5L, NHLH2, RIMBP3B, STAG3L1, RP11-196G11.1, GNL3, RHOF, H4C5,
TRIM43B, H2BC18, H2AC8, RNF150, PCDHA8, FGF4, PCDHB15, CH17-270A2.2, PLEKHA3, GAPDHP38, CTD-2006C1.13, BROX, RP11-703I16.3, RPS6KA6, RP3-341D10.1, RBMX, RP11-488L18.4, CH17-124M20.1, CTB-179I1.3, PRR9, AC002429.5, NANOGP2, FBXL14, RBMXL3, CROCCP4,
CTD-2555K7.3, UBE2Q2P16, AC005559.3, H2BC14, STAG2, LRRC52, CH17-164J11.1, IL33R, SLC31A2, RP1-69B13.2, ATAD3C, ZNF638, C16orf86, RPL7AP61, ADGRF3, RP11-208C17.4, RP11-541E12.1, AC027612.4, SNHG33, MS4A2, XKR7, WBP1, GPRIN3, SPEM1, H3C8,
MRPL50P1, MUC2, PRB4, H2BC11, HINT3, SH2D3A, CSF2RB, BRAT1, VWFP1, TRGV5, IGHV3-21, P2RX1, RP4-789D17.4, DMRTB1, H2AC6, ITGAX, FAM47E-STBD1, NPBWR1, GPRASP3P1, F8A2, NDUFA5P4, AC115115.4, RP11-178C3.8, CADM1, KLRC3,
RAPGEF6, DNAJB12, H4C15, OR5BA1P, SLC25A20P1, RP11-346E8.1, H2BC15, FABP4, RP11-747H12.4, AC010646.3, RP11-140L24.4, OR7E89P, RAPSN, FOXB2, TRO, AC067940.1, RPL23AP48, PRR4, RP11-184C23.4, CYP2D6, MTND5P33, H2BC27P, CASP3, ARGFX, MTND6P33,
GAGE2E, RBMS1P1, SPG7, CTD-2583A14.10, RXFP4, H2BC12L, MEIS3P1, H4C11, CCDC162P, FFAR2, EEF1A1P6, ECM1P2, SELENOV, FAM163A, RARRES2P1, RP11-368M16.10, EMCN, RP11-536C10.14, RP11-265D19.7, ARSF, OR2AT1P, AC003002.6, IFFO2, TBX1, H2AC19,
RUNX3, RP11-112L18.1, DNMT3A, RP11-467N20.7, ATP6V1G2-DDX39B, RP5-875O13.7, XXBAC-B562F10.12, H2BC17, UBAP2L, TMEM190, YTHDF3, PHOX2B, H3C1, FOCAD, EBF1, LRRC37A3, SUMO2P1, OR51J1, DCHS2, FOSB, CICP13, RASEF, H2BC21, RP11-122C5.2, DOK2,
ESM1, RP11-252O18.3, CHST5, MAB21L1, RP11-667K14.8, ARHGEF40, AC004951.5, SPATA31D2P, AC144838.3, CTD-2054N24.1, GPR142, EIF4A1, CCAR1, RIMBP3, KRT77, MTND5P9, RP11-141P6.1, LRRC37A, CTNND1, RP11-475E11.9, AC092170.1, HLCS, PLAC8L1, AC003682.17, NTMT2
